Compound: NABIXIMOLS
Species: Homo sapiens
Database: DGIdb

Targets (5):
- FAAH (fatty acid amide hydrolase): PharmGKB
- ABCB1 (ATP binding cassette subfamily B member 1): PharmGKB
- OPRM1 (opioid receptor mu 1): PharmGKB
- UGT2B7 (UDP glucuronosyltransferase family 2 member B7): PharmGKB
- TRPV1 (transient receptor potential cation channel subfamily V member 1): PharmGKB
